Organism: Rattus norvegicus
Source: Gene Ontology annotations
Aspect: biological process
Evidence codes: IBA biological aspect of ancestor; IEA electronic annotation; IMP mutant phenotype; ISO sequence orthology

Genes annotated directly (7):
- Dnmt1 (DNA methyltransferase 1): involved in, IMP PMID:25532521
- Trem2 (triggering receptor expressed on myeloid cells 2): involved in, ISO
- Dcstamp (dendrocyte expressed seven transmembrane protein): acts upstream of or within, ISO | involved in, ISO
- Tyrobp (transmembrane immune signaling adaptor Tyrobp): involved in, IBA; IEA; ISO
- Adam9 (ADAM metallopeptidase domain 9): involved in, ISO
- Ocstamp (osteoclast stimulatory transmembrane protein): acts upstream of or within, ISO
- Smarca4 (SWI/SNF related BAF chromatin remodeling complex subunit ATPase 4): involved in, IMP PMID:25532521

GO term: positive regulation of macrophage fusion
Any process that activates or increases the frequency, rate or extent of macrophage fusion.
Identifier: GO:0034241
Parent terms: is a regulation of macrophage fusion; is a positive regulation of syncytium formation by plasma membrane fusion
Regulates: positively regulates macrophage fusion
